protein body
Drosophila melanogaster, Alliance of Genome Resources curated wild-type expression

Protein aggregate that forms a dark and dense structure found in the nucleus of a developing spermatid. It is first visible at the agglomeration stage, gradually increasing in size during the pre-elongation stage.

Identifier: FBbt:00004944
Parent terms: is a cell component; is a male-specific anatomical entity; part of spermatid

Genes expressed here (3):
- His3.3A (Histone H3.3A): (adult stage, protein expression) PMID:9362542; (spermatogenesis, protein expression) PMID:9362542
- His3.3B (Histone H3.3B): (adult stage, protein expression) PMID:9362542; (spermatogenesis, protein expression) PMID:9362542
- His3: (adult stage, protein expression) PMID:9362542; (spermatogenesis, protein expression) PMID:9362542
